Organism: Saccharomyces cerevisiae S288C
Source: Saccharomyces Genome Database phenotype annotations

Genes whose perturbation gives this phenotype (17):
- ATG1 (serine/threonine protein kinase ATG1): null, classical genetics, nitrogen starvation, Vacuolar accumulation of n-Rosella, a pH-based biosensor which monitors the uptake of nucleoplasm in PMID:22768199
- ATG10 (E2-like conjugating enzyme): null, classical genetics, nitrogen starvation, vacuolar accumulation of n-Rosella, a pH-based biosensor which monitors the uptake of nucleoplasm in PMID:22768199
- ATG12 (Atg12p): null, classical genetics, nitrogen starvation, vacuolar accumulation of n-Rosella, a pH-based biosensor which monitors the uptake of nucleoplasm in PMID:22768199
- ATG13 (serine/threonine protein kinase regulatory subunit ATG13): null, classical genetics, nitrogen starvation, vacuolar accumulation of n-Rosella, a pH-based biosensor which monitors the uptake of nucleoplasm in PMID:22768199
- ATG16 (Atg16p): null, classical genetics, nitrogen starvation, vacuolar accumulation of n-Rosella, a pH-based biosensor which monitors the uptake of nucleoplasm in PMID:22768199
- ATG17 (protein kinase regulatory subunit ATG17): null, classical genetics, nitrogen starvation, vacuolar accumulation of n-Rosella, a pH-based biosensor which monitors the uptake of nucleoplasm in PMID:22768199
- ATG18 (phosphoinositide binding protein ATG18): null, classical genetics, nitrogen starvation, vacuolar accumulation of n-Rosella, a pH-based biosensor which monitors the uptake of nucleoplasm in PMID:22768199
- ATG2 (Atg2p): null, classical genetics, nitrogen starvation, vacuolar accumulation of n-Rosella, a pH-based biosensor which monitors the uptake of nucleoplasm in PMID:22768199
- ATG23 (Atg23p): null, classical genetics, nitrogen starvation, vacuolar accumulation of n-Rosella, a pH-based biosensor which monitors the uptake of nucleoplasm in PMID:22768199
- ATG29 (Atg29p): null, classical genetics, nitrogen starvation, vacuolar accumulation of n-Rosella, a pH-based biosensor which monitors the uptake of nucleoplasm in PMID:22768199
- ATG3 (Atg3p): null, classical genetics, nitrogen starvation, vacuolar accumulation of n-Rosella, a pH-based biosensor which monitors the uptake of nucleoplasm in PMID:22768199
- ATG31 (Atg31p): null, classical genetics, nitrogen starvation, vacuolar accumulation of n-Rosella, a pH-based biosensor which monitors the uptake of nucleoplasm in PMID:22768199
- ATG4 (cysteine protease ATG4): null, classical genetics, nitrogen starvation, vacuolar accumulation of n-Rosella, a pH-based biosensor which monitors the uptake of nucleoplasm in PMID:22768199
- ATG5 (Atg5p): null, classical genetics, nitrogen starvation, vacuolar accumulation of n-Rosella, a pH-based biosensor which monitors the uptake of nucleoplasm in PMID:22768199
- ATG7 (Atg7p): null, classical genetics, nitrogen starvation, vacuolar accumulation of n-Rosella, a pH-based biosensor which monitors the uptake of nucleoplasm in PMID:22768199
- ATG8 (ubiquitin-like protein ATG8): null, classical genetics, nitrogen starvation, vacuolar accumulation of n-Rosella, a pH-based biosensor which monitors the uptake of nucleoplasm in PMID:22768199
- ATG9 (autophagy protein ATG9): null, classical genetics, nitrogen starvation, vacuolar accumulation of n-Rosella, a pH-based biosensor which monitors the uptake of nucleoplasm in PMID:22768199

Phenotype: late nucleophagy: absent
The autophagic degradation of bulk nucleoplasm that occurs after prolonged nitrogen starvation. In late nucleophagy, delivery of the nuclear cargo to the vacuole does not involve autophagosomes.
